# DDD100097

Organism: Homo sapiens
Source: Probes & Drugs

Targets (3):
- NMT1 (N-myristoyltransferase 1): biochemical pActivity 9.24
- KCNH2 (potassium voltage-gated channel subfamily H member 2): biochemical pActivity 6.22
- TB10.61.2550: biochemical pActivity 8.7
